Organism: Drosophila melanogaster
Source: FlyBase gene groups

Site 2 peptidases (S2P) (1):
- S2P (site-2 protease)

M1 metallopeptidases (M1P) (17):
- CG10602 (uncharacterized protein)
- CG11951 (uncharacterized protein)
- CG31198 (uncharacterized protein)
- CG31233 (uncharacterized protein)
- CG31343 (uncharacterized protein)
- CG31445 (uncharacterized protein)
- CG32473 (uncharacterized protein)
- CG3502 (uncharacterized protein)
- CG42335 (uncharacterized protein)
- CG46339 (uncharacterized protein)
- CG5849 (uncharacterized protein)
- CG7653 (uncharacterized protein)
- CG8773 (uncharacterized protein)
- CG8774 (uncharacterized protein)
- Psa (Puromycin sensitive aminopeptidase)
- SP1029 (SP1029)
- superdeath (Suppressor of ER stress-induced death)

Angiotensin-converting enzyme-like peptidyl-dipeptidases (ACE-DC) (2):
Acer Ance

M19 metallodipeptidases (M19P) (3):
CG42750, CG44837, CG6154

Leucyl aminopeptidases (LAP) (2):
- Dip-B (Dipeptidase B)
- grsm (granny smith)

M28 metalloexopeptidases (M28P) (11):
CG10051, CG10062, CG10073, CG10081, CG11961, CG13160, CG30043, CG30047, CG30049, CG33012, CG9416

M49 metallodipeptidyl-peptidases (M49P) (1):
- DppIII (Dipeptidyl aminopeptidase III)

M3 metallopeptidases (M3P) (1):
- CG7791 (uncharacterized protein)

M100 metalloendopeptidases (M100) (1):
mh

Ste24 metalloendopeptidases (STE24) (3):
ste24c ste24b ste24a

M24 metalloexopeptidases (M24P) (6):
CG13630, CG9581, CG5188, und, ApepP, Dip-C

Ubiquitin-like protein metallopeptidases (MULP) (7):
CG2224, CG4751, CSN5, eIF3f1, eIF3f2, eIF3h, Rpn11

Atp-dependent metalloendopeptidases (M41P) (3):
Afg3l2, Spg7, YME1L

M16 metalloendopeptidases (M16P) (5):
- Nrd1 (Nardilysin)
- CG10588 (uncharacterized protein)
- CG3107 (uncharacterized protein)
- Ide (Insulin degrading metalloproteinase)
- UQCR-C1 (Ubiquinol-cytochrome c reductase core protein 1)

M14 metallocarboxypeptidases (M14P) (21):
CG4017, Nna1, CG31019, svr, CG8560, CG3097, CG32379, CG12374, CG18417, CG17633, CG3108, CG7025, CG4678, CG18585, CG14820, CG8539, CG4408, CG8562, CG2915, CG8563, CG8564

Metzincins (MET) (24):
kuz tld CG10280 CG7631 stl tok Tace sona Semp1 Invadolysin CG5715 CG6763 AdamTS-A CG11865 CG15255 AdamTS-B Kul Meltrin Mmp1 CG15254 CG6696 Mmp2 CG15253 CG6974

M20 metalloexopeptidases (M20P) (1):
- Cndp2 (Cytosolic non-specific dipeptidase 2)

Neprilysins (NEP) (7):
Nep7, Nep1, Nep4, Nep6, Nep5, Nep2, Nep3

M76 metalloendopeptidases (M76P) (1):
CG5131

M79 metalloendopeptidases (M79P) (1):
Sras

Gene group: Metallopeptidases (MPEPT)
Identifier: FBgg0001400
Parent terms: subgroup of Peptidases (PEPT)
Child terms with annotated genes: Site 2 peptidases (S2P) (1); M1 metallopeptidases (M1P) (17); Angiotensin-converting enzyme-like peptidyl-dipeptidases (ACE-DC) (2); M19 metallodipeptidases (M19P) (3); Leucyl aminopeptidases (LAP) (2); M28 metalloexopeptidases (M28P) (11); M49 metallodipeptidyl-peptidases (M49P) (1); M3 metallopeptidases (M3P) (1); M100 metalloendopeptidases (M100) (1); Ste24 metalloendopeptidases (STE24) (3); M24 metalloexopeptidases (M24P) (6); Ubiquitin-like protein metallopeptidases (MULP) (7); Atp-dependent metalloendopeptidases (M41P) (3); M16 metalloendopeptidases (M16P) (5); M14 metallocarboxypeptidases (M14P) (21); Metzincins (MET) (24); M20 metalloexopeptidases (M20P) (1); Neprilysins (NEP) (7); M76 metalloendopeptidases (M76P) (1); M79 metalloendopeptidases (M79P) (1)
